Organism: Rattus norvegicus
Source: Gene Ontology annotations
Aspect: biological process
Evidence codes: IEA electronic annotation; IMP mutant phenotype; ISO sequence orthology; ISS sequence or structural similarity

Genes annotated directly (7):
- Gdnf (glial cell derived neurotrophic factor): acts upstream of or within, ISO | involved in, ISS; ISO
- LOC100360522 (ribosomal protein P1-like): involved in, IEA
- Neurog1 (neurogenin 1): involved in, IEA; ISO
- Npy1r (neuropeptide Y receptor Y1): involved in, IMP PMID:12919938
- Rplp1 (ribosomal protein lateral stalk subunit P1): involved in, IEA
- Sstr2 (somatostatin receptor 2): involved in, IMP PMID:12504886
- Tifab (TIFA inhibitor): involved in, ISO

Genes annotated directly: acts upstream of or within, ISO (6):
Agt Dlg1 Drd1 Drd2 P2rx2 P2rx3

Further genes annotated to more specific terms (2):
Trpa1 Tshz3

GO term: peristalsis
A wavelike sequence of involuntary muscular contraction and relaxation that passes along a tubelike structure, such as the intestine, impelling the contents onwards.
Identifier: GO:0030432
Parent terms: is a phasic smooth muscle contraction
Child terms with annotated genes: ureteric peristalsis (2)
